Organism: Homo sapiens
Source: Probes & Drugs

Targets (4):
- MET (MET proto-oncogene, receptor tyrosine kinase): cellular pActivity 7.0
- MAPK13 (mitogen-activated protein kinase 13): cellular pActivity 6.64
- RIPK2 (receptor interacting serine/threonine kinase 2): cellular pActivity 6.7
- MERTK (MER proto-oncogene, tyrosine kinase): cellular pActivity 8.11

Compound: SJF-8242
